increased alkaline phosphatase activity
Mus musculus, Mouse Genome Informatics, Mammalian Phenotype annotations of single-gene genotypes

greater ability to catalyze the reaction: an orthophosphoric monoester + H2O = an alcohol + phosphate, with an alkaline pH optimum

Identifier: MP:0011584
Synonyms: increased alkaline phenyl phosphatase activity; increased alkaline phosphohydrolase activity; increased alkaline phosphomonoesterase activity; increased glycerophosphatase activity; increased orthophosphoric-monoester phosphohydrolase (alkaline optimum); increased phosphate-monoester phosphohydrolase (alkaline optimum)
Parent terms: is a abnormal alkaline phosphatase activity

Genes whose perturbation gives this phenotype (15):
- Abcb4 (ATP-binding cassette, sub-family B member 4): Abcb4<tm1Bor>/Abcb4<tm1Bor> PMID:23545228
- Umod (uromodulin): Umod<tm1.1Rvt>/Umod<tm1.1Rvt> PMID:28325753
- Jak1 (Janus kinase 1): Jak1<M1Mhda>/Jak1<+> PMID:23791841
- Mir185 (microRNA 185): Mir185<em1Smoc>/Mir185<em1Smoc> PMID:30787286
- Wdr45 (WD repeat domain 45): Wdr45<em1Wrst>/Wdr45<em1Wrst> PMID:34043061; Wdr45<em1Wrst>/Y PMID:34043061
- Slc29a1 (solute carrier family 29 (nucleoside transporters), member 1): Slc29a1<tm1Msg>/Slc29a1<tm1Msg> PMID:27237608
- Tnn (tenascin N): Tnn<tm1b(KOMP)Wtsi>/Tnn<tm1b(KOMP)Wtsi> PMID:33552067
- Enpp1 (ectonucleotide pyrophosphatase/phosphodiesterase 1): Enpp1<ttw>/Enpp1<ttw> PMID:9359030
- Kl (klotho): Kl<ecalc1>/Kl<ecalc1> PMID:25860694
- Enam (enamelin): Enam<abte>/Enam<+> PMID:22813216; Enam<Abte2>/Enam<+> PMID:22813216
- Alb (albumin): Alb<Mhdabcl002>/Alb<+>
- Cldn12 (claudin 12): Cldn12<tm1.1(KOMP)Vlcg>/Cldn12<tm1.1(KOMP)Vlcg> PMID:31511021
- Tent5a (terminal nucleotidyltransferase 5A): Tent5a<m1Mhda>/Tent5a<m1Mhda> PMID:22527485; Tent5a<m1Mhda>/Tent5a<+> PMID:26803617
- Dmp1 (dentin matrix protein 1): Dmp1<tm1Mis>/Dmp1<tm1Mis> PMID:21542006
- Scube3 (signal peptide, CUB domain, EGF-like 3): Scube3<m1Mhda>/Scube3<m1Mhda> PMID:27815347
